# Macular dystrophy

Organism: Homo sapiens
Source: Human Phenotype Ontology gene annotations

Macular dystrophy is a nonspecific term for retinal degeneration, generally confined to the macula, usually presumed of genetic origin.

Genes with this phenotype in their diseases (22):
- CCNQ (cyclin Q): Syndactyly-telecanthus-anogenital and renal malformations syndrome (ORPHA:140952, occasional)
- UBAP1L (ubiquitin associated protein 1 like): Zeitz-Han retinal dystrophy (OMIM:621558, 1/1)
- RP1L1 (RP1 like 1): occult macular dystrophy (OMIM:613587, very frequent)
- IMPG2 (interphotoreceptor matrix proteoglycan 2): vitelliform macular dystrophy 5 (OMIM:616152, 1/2)
- MFSD8 (major facilitator superfamily domain containing 8): macular dystrophy with central cone involvement (OMIM:616170, 6/6)
- AHDC1 (AT-hook DNA binding motif containing 1): AHDC1-related intellectual disability - obstructive sleep apnea - mild dysmorphism syndrome (OMIM:615829, 1/1)
- EFEMP1 (EGF-like fibulin extracellular matrix protein 1): Autosomal dominant drusen (ORPHA:75376, very frequent)
- CFI (complement factor I): Autosomal dominant drusen (ORPHA:75376, very frequent)
- CDH3 (cadherin 3): EEM syndrome (OMIM:225280); congenital hypotrichosis with juvenile macular dystrophy (OMIM:601553, 1/1); EEM syndrome (ORPHA:1897, very frequent)
- CFH (complement factor H): Autosomal dominant drusen (ORPHA:75376, very frequent)
- BEST1 (bestrophin 1): vitelliform macular dystrophy 2 (OMIM:153700)
- SAMD7 (sterile alpha motif domain containing 7): macular dystrophy with or without cone dysfunction (OMIM:620762, 8/8)
- CHST6 (carbohydrate sulfotransferase 6): macular corneal dystrophy (OMIM:217800)
- PROM1 (prominin 1): retinal macular dystrophy type 2 (OMIM:608051)
- BBS5 (Bardet-Biedl syndrome 5): Bardet-Biedl syndrome 5 (OMIM:615983, 1/5)
- SYCE1 (synaptonemal complex central element protein 1): premature ovarian failure 12 (OMIM:616947)
- MYO5A (myosin VA): Neuroectodermal melanolysosomal disease (ORPHA:33445, occasional)
- IMPG1 (interphotoreceptor matrix proteoglycan 1): retinitis pigmentosa 91 (OMIM:153870); vitelliform macular dystrophy 4 (OMIM:616151)
- TIMP3 (TIMP metallopeptidase inhibitor 3): Sorsby fundus dystrophy (OMIM:136900); Sorsby fundus dystrophy (ORPHA:59181, very frequent)
- PRPH2 (peripherin 2): patterned macular dystrophy 1 (OMIM:169150); vitelliform macular dystrophy 3 (OMIM:608161)
- PEX1 (peroxisomal biogenesis factor 1): Heimler syndrome 1 (OMIM:234580, 2/12)
- ELOVL4 (ELOVL fatty acid elongase 4): Stargardt disease 3 (OMIM:600110)

Further genes annotated to more specific terms (1):
- CTNNA1 (catenin alpha 1)

Identifier: HP:0007754
Parent terms: is a Retinal dystrophy; is a Abnormal macular morphology
Child terms with annotated genes: Pattern dystrophy of the retina (2)
